Organism: Saccharomyces cerevisiae
Source: TFLink, small- and large-scale evidence

Targets (8):
SPO1, LOC1, MET14, SRT1, IRC9, NDT80, RRP6, ERG26

Transcription factor: PMR1 (Ca(2+)/Mn(2+)-transporting P-type ATPase PMR1)
